zmynd8
Homo sapiens, Harmonizome dataset GeneRIF Biological Term Annotations

zinc finger, MYND-type containing 8. The protein encoded by this gene is a receptor for activated C-kinase (RACK) protein. The encoded protein has been shown to bind in vitro to activated protein kinase C beta I. In addition, this protein is a cutaneous T-cell lymphoma-associated antigen. Finally, the protein contains a bromodomain and two zinc fingers, and is thought to be a transcriptional regulator. Multiple transcript variants encoding several different isoforms have been found for this gene. [provided by RefSeq, Jul 2008] (NCBI Entrez Gene Database, 23613)

Set type: biological term
Association: gene-biological term associations from literature-supported statements describing functions of genes
Measurement: association by literature curation

Genes (2):
ZMYND8, VEGFA
